# COPI-coated vesicle

Organism: Mus musculus
Source: Gene Ontology annotations
Aspect: cellular component
Evidence codes: IBA biological aspect of ancestor; IDA direct assay; IEA electronic annotation; ISO sequence orthology; ISS sequence or structural similarity

A vesicle with a coat formed of the COPI coat complex proteins. COPI-coated vesicles are found associated with Golgi membranes at steady state, are involved in Golgi to endoplasmic reticulum (retrograde) vesicle transport, and possibly also in intra-Golgi transport.

Genes annotated directly (19):
- Actr1a (ARP1 actin-related protein 1A, centractin alpha): located in, ISO
- Arcn1 (archain 1): located in, IDA (part of melanocyte) PMID:20502676
- Arf1 (ARF GTPase 1): located in, ISO
- Bnip1 (BCL2/adenovirus E1B interacting protein 1): located in, ISO; IEA
- Cideb (cell death-inducing DNA fragmentation factor, alpha subunit-like effector B): located in, IEA
- Copa (coatomer protein complex subunit alpha): located in, IDA PMID:21300694; IDA PMID:29437892; IEA
- Copb1 (coatomer protein complex, subunit beta 1): located in, IDA PMID:19587158; IEA
- Cope (coatomer protein complex, subunit epsilon): located in, IDA PMID:14645249; IDA PMID:21300694
- Copg2 (coatomer protein complex, subunit gamma 2): located in, IDA PMID:29437892; IEA
- Copz2 (coatomer protein complex, subunit zeta 2): located in, ISS PMID:11056392
- Dipk2a (divergent protein kinase domain 2A): located in, IDA (part of tooth mesenchyme) PMID:19587158; IEA
- Pacs1 (phosphofurin acidic cluster sorting protein 1): located in, IDA PMID:9695949
- Pacsin1 (protein kinase C and casein kinase substrate in neurons 1): located in, IDA PMID:9746365
- Sec22b (SEC22 homolog B, vesicle trafficking protein): located in, ISO; IEA
- Smn1 (survival motor neuron 1): located in, IDA PMID:21300694
- Tmed10 (transmembrane p24 trafficking protein 10): is active in, IBA | located in, ISO
- Tmed2 (transmembrane p24 trafficking protein 2): located in, ISS; ISO
- Use1 (unconventional SNARE in the ER 1 homolog (S. cerevisiae)): located in, ISO; IEA
- Vma22 (vacuolar ATPase assembly factor VMA22): located in, ISS; IEA; ISO

Further genes annotated to more specific terms (13):
- Tmed7 (transmembrane p24 trafficking protein 7)
- Copz1 (coatomer protein complex, subunit zeta 1)
- Kdelr2 (KDEL (Lys-Asp-Glu-Leu) endoplasmic reticulum protein retention receptor 2)
- Copb2 (COPI coat complex subunit beta 2)
- Gnas (GNAS complex locus)
- Vma12 (vacuolar ATPase assembly factor VMA12)
- Kdelr1 (KDEL (Lys-Asp-Glu-Leu) endoplasmic reticulum protein retention receptor 1)
- Tmed3 (transmembrane p24 trafficking protein 3)
- Scyl1 (SCY1-like 1 (S. cerevisiae))
- Copg1 (coatomer protein complex, subunit gamma 1)
- Kdelr3 (KDEL (Lys-Asp-Glu-Leu) endoplasmic reticulum protein retention receptor 3)
- Ccdc88a (coiled coil domain containing 88A)
- Golga5 (golgin A5)

Identifier: GO:0030137
Parent terms: is a Golgi-associated vesicle; is a coated vesicle
Child terms with annotated genes: COPI-coated Golgi to ER transport vesicle (2); COPI-coated vesicle membrane (19)
